Organism: Sus scrofa
Source: Gene Ontology annotations
Aspect: cellular component
Evidence codes: IBA biological aspect of ancestor; IEA electronic annotation

Genes annotated directly (1):
- LIG4 (DNA ligase 4): part of, IBA; IEA

Genes annotated directly: part of, IEA (4):
NHEJ1, PRKDC, XRCC5, XRCC6

GO term: DNA-dependent protein kinase-DNA ligase 4 complex
A large protein complex which is involved in the repair of DNA double-strand breaks and, in mammals, V(D)J recombination events. It consists of the DNA-dependent protein kinase catalytic subunit (DNA-PKcs), the DNA end-binding heterodimer Ku, the nuclear phosphoprotein XRCC4 or a homolog thereof, and DNA ligase IV.
Identifier: GO:0005958
Parent terms: is a nonhomologous end joining complex; is a nuclear protein-containing complex
